Organism: Saccharomyces cerevisiae S288C
Source: Gene Ontology annotations
Aspect: cellular component
Evidence codes: IBA biological aspect of ancestor; IDA direct assay; IEA electronic annotation; IMP mutant phenotype; IPI physical interaction; NAS non-traceable author statement

Genes annotated directly (18):
- ATP17: part of, NAS PMID:20691145; IMP PMID:9288937
- OLI1: part of, NAS PMID:20691145; IPI with ATP6 PMID:2894987; IEA; IBA
- TIM11: part of, NAS PMID:20691145; IMP PMID:9857174
- ATP15: part of, IDA PMID:15294286; IDA PMID:17082766; NAS PMID:20691145; IMP PMID:8416924; 1 more
- ATP14: part of, NAS PMID:20691145; IMP PMID:8702761
- ATP7: part of, IMP PMID:1832157; IDA PMID:18937496; NAS PMID:20691145; IEA; 1 more
- ATP6: part of, IDA PMID:18722382; NAS PMID:20691145; IEA; IBA
- ATP4: part of, IDA PMID:18722382; NAS PMID:20691145; IBA
- ATP16: part of, IDA PMID:17082766; NAS PMID:20691145; IMP PMID:8026496; IEA; 1 more
- ATP19: part of, NAS PMID:20691145; IMP PMID:9857174; IBA
- ATP2: part of, IDA PMID:15294286; IDA PMID:17082766; NAS PMID:20691145; IMP PMID:6225776; 2 more
- ATP20: part of, IMP PMID:10336613; NAS PMID:20691145; IBA
- ATP3: part of, IDA PMID:17082766; NAS PMID:20691145; IMP PMID:7929329; IEA
- ATP8: part of, NAS PMID:20691145; IMP PMID:8662204; IEA; IBA
- MCO10 (Mco10p): part of, IDA PMID:36882574; IBA
- ATP1: part of, IDA PMID:15294286; IDA PMID:17082766; NAS PMID:20691145; IMP PMID:2876995; 2 more
- ATP18: part of, IDA PMID:20219971; NAS PMID:20691145; IMP PMID:9867807; IEA
- ATP5: part of, IDA PMID:18722382; NAS PMID:20691145; IMP PMID:2146269

GO term: proton-transporting ATP synthase complex
A proton-transporting two-sector ATPase complex that catalyzes the phosphorylation of ADP to ATP during oxidative phosphorylation. The complex comprises a membrane sector (F0) that carries out proton transport and a cytoplasmic compartment sector (F1) that catalyzes ATP synthesis by a rotational mechanism; the extramembrane sector (containing 3 a and 3 b subunits) is connected via the d-subunit to the membrane sector by several smaller subunits. Within this complex, the g and e subunits and the 9-12 c subunits rotate by consecutive 120 degree angles and perform parts of ATP synthesis. This movement is driven by the hydrogen ion electrochemical potential gradient.
Identifier: GO:0045259
Synonyms: F1-F0 complex; hydrogen-translocating F-type ATPase complex; hydrogen-transporting ATP synthase complex
Parent terms: is a proton-transporting two-sector ATPase complex; is a cation channel complex; is a respiratory chain complex; is a catalytic complex
